Organism: Homo sapiens
Source: Harmonizome dataset Pathway Commons Protein-Protein Interactions
Set type: interacting protein
Association: protein-protein associations from low-throughput or high-throughput protein-protein interaction data
Measurement: association by data aggregation

Genes (13):
- TGFB3 (transforming growth factor beta 3)
- CACNA1A (calcium voltage-gated channel subunit alpha1 A)
- ITGB5 (integrin subunit beta 5)
- PELI2 (pellino E3 ubiquitin protein ligase family member 2)
- RAC1 (Rac family small GTPase 1)
- FBXO6 (F-box protein 6)
- TGFB1 (transforming growth factor beta 1)
- PIK3R2 (phosphoinositide-3-kinase regulatory subunit 2)
- GORASP2 (golgi reassembly stacking protein 2)
- PRPF40A (pre-mRNA processing factor 40A)
- TGFB2 (transforming growth factor beta 2)
- CCNG1 (cyclin G1)
- HBEGF (heparin binding EGF like growth factor)

Gene set: LTBP3
latent transforming growth factor beta binding protein 3. The protein encoded by this gene forms a complex with transforming growth factor beta (TGF-beta) proteins and may be involved in their subcellular localization. Activation of this complex requires removal of the encoded binding protein. This protein also may play a structural role in the extracellular matrix. Three transcript variants encoding different isoforms have been found for this gene.[provided by RefSeq, Jan 2010] (NCBI Entrez Gene Database, 4054)
Link: http://www.ncbi.nlm.nih.gov/gene/4054
